# cellular response to oxidative stress (GO:0034599)

Organism: Caenorhabditis elegans
Source: WormEnrichr library Coexpression Predicted GO Biological Process 2018
Set type: genes predicted for the term from their co-expression with genes already linked to it

Genes (175):
abf-2, agt-1, arl-5, arx-5, B0336.13, blos-2, C01A2.4, C11D2.7, C25G4.2, C32E8.9, C43E11.9, C47G2.3, cdk-14, ciao-1, clk-1, clpp-1, cnc-2, cnc-4, coq-3, coq-4, cox-17, cri-2, crls-1, cup-2, cyn-13,
cyn-3, ddp-1, deg-3, did-2, djr-1.1, dnj-21, eif-3.K, emre-1, exos-9, F07A11.5, F13D11.3, F29A7.6, F35H10.5, F37F2.2, F40A3.3, F44E2.6, F45G2.8, F45H10.2, F53A3.7, F53E10.6, gcy-19, gtf-2A2, gtf-2H4, his-71, htip-2,
ife-2, ilys-2, ilys-3, immp-1, immp-2, JC8.4, lin-52, lmtr-2, lon-1, lsm-4, lsm-5, lsm-6, M02B7.2, mpk-2, mrpl-10, mrpl-13, mrpl-20, mrpl-23, mrpl-41, mrpl-55, mrpl-58, mrps-11, mrps-12, mrps-16, mrps-2,
mrps-21, mtl-1, mtl-2, mtp-18, mutd-1, mxl-1, mxl-2, nape-1, ndab-1, ndab-2, ndua-7, nduf-6, nduv-2, ndx-4, nhr-80, nhx-1, nlp-2, nlp-27, npp-20, nuaf-3, nxt-1, pnc-1, popl-4, popl-5, psme-3,
pvf-1, R02D3.8, R06C1.4, R07E4.3, R09F10.1, R12E2.13, rab-19, rab-35, rab-39, ral-1, romo-1, rpb-9, rpc-11, rpl-11.2, rpl-23A.1, rpl-31, rpl-34, rpl-35, rpl-36, rpl-38, rplp-1, rps-16, rps-19, rps-27, rsp-5,
sdhd-1, set-29, sid-2, skr-3, snr-5, sod-1, sod-4, sorf-2, spcs-3, spp-1, spt-4, sra-14, srp-2, T27E9.2, tac-1, thn-1, tin-10, tli-1, tmem-208, tomm-20, tomm-7, tpk-1, trm-61A, trpp-5, trx-4,
tsen-34, tut-1, twk-10, twk-33, twk-36, twk-42, ubc-14, ubc-16, ubh-3, vps-2, vps-22, W04C9.2, Y116A8C.30, Y39B6A.34, Y49F6B.9, Y53F4B.14, Y53G8AR.8, Y54G2A.18, Y59C2A.1, Y74C10AL.2, zipt-2.2, ZK512.4, ZK550.6, ZK632.12, znf-593
